Organism: Canis lupus familiaris
Source: Gene Ontology annotations
Aspect: biological process
Evidence codes: IEA electronic annotation

Genes annotated directly (2):
- TP53INP1 (tumor protein p53 inducible nuclear protein 1): involved in, IEA
- PDCD4 (programmed cell death 4): involved in, IEA

GO term: negative regulation of myofibroblast differentiation
Any process that stops, prevents or reduces the frequency, rate or extent of myofibroblast differentiation.
Identifier: GO:1904761
Synonyms: down regulation of myofibroblast cell differentiation; down regulation of myofibroblast differentiation; down-regulation of myofibroblast cell differentiation; down-regulation of myofibroblast differentiation; downregulation of myofibroblast cell differentiation; downregulation of myofibroblast differentiation
Parent terms: is a negative regulation of cell differentiation; is a regulation of myofibroblast differentiation
Regulates: negatively regulates myofibroblast differentiation
